Disease: Epilepsy-mild cortical malformation-oligodendroglial hyperplasia
Species: Homo sapiens
Database: Orphanet rare diseases and associated genes
Identifier: ORPHA:729224
Parent terms: is a Cerebral cortical dysplasia

Associated genes (1):
- SLC35A2 (solute carrier family 35 member A2): disease-causing somatic mutation(s), PMID:39165213
